# positive regulation of ubiquitin protein ligase activity

Organism: Candida parapsilosis CDC317
Source: Gene Ontology annotations
Aspect: biological process
Evidence codes: IEA electronic annotation

Any process that activates or increases the frequency, rate or extent of ubiquitin protein ligase activity.

Genes annotated directly (3):
- CDC20 (ubiquitin-protein transferase activating protein): acts upstream of or within, IEA
- CDH1 (Cdh1p): acts upstream of or within, IEA
- CPAR2_405650 (uncharacterized protein): acts upstream of or within, IEA

Identifier: GO:1904668
Synonyms: positive regulation of protein ubiquitination activity; up regulation of protein ubiquitination activity; up regulation of ubiquitin ligase activity; up regulation of ubiquitin protein ligase activity; up-regulation of protein ubiquitination activity; up-regulation of ubiquitin ligase activity
Parent terms: is a positive regulation of ubiquitin-protein transferase activity; is a regulation of ubiquitin protein ligase activity
